# ribonucleoprotein complex

Organism: Homo sapiens
Source: Harmonizome dataset COMPARTMENTS Curated Protein Localization Evidence Scores
Set type: cellular component
Association: protein-cellular component associations by integrating evidence from manual literature curation
Measurement: association by literature curation

A macromolecular complex containing both protein and RNA molecules. (Gene Ontology, GO_0030529)

Genes (604):
RPL30 DICER1 AQR NCBP1 CDC40 RPLP2 RPLP1 RPLP0 ABCF1 SQSTM1 SART1 MRPL51 RO60 ZNF713 PPWD1 RPL23A RNPC3 RBM5 RBM4 RBMX ALYREF MTERF4 RPL27A RPL13A APEX1
ATXN2 SNRPA1 TERT NPM1 ESS2 WDR83 AJUBA RPL41 ZCCHC8 RBM14 MRPL58 ZRSR2 FRG1 BOP1 MRPL41 RPS15A SRP14 SRP19 SLU7 LSM2 WTIP DDX41 ATXN2L PPIL1 MOV10
CELF1 PRPF31 MBNL1 ACTB IGF2BP1 ZFP36 XPO1 PRPF19 PABPN1 SNRNP70 RPL37 RPL31 DHX38 DHX35 PHF5A HNRNPH2 HNRNPH3 PIN4 SNRNP40 ZNF66 PARP4 BCAS2 NOL11 RALY RBM8A
RPL35A GCN1 HNRNPH1 UTP4 LARP4B MRPL27 SRP68 DCP1A PNRC2 GAPDH TDRD7 RPL3L RPL38 RPL39 RPL36 RPL34 RPL35 CPSF6 EFTUD2 MRPL20 MRPL28 WRAP53 HBA1 LIMD1 DDX23
EPM2A RPS3A DRG1 BRCA1 CWC15 RPL32 SRSF1 MRPL37 HSPA8 HNRNPDL TOP1 PES1 RPS4X RPS7 RPS6 RPS5 RPS3 RPS2 RPS9 SRP72 TEP1 MRPL34 MRPL32 GCFC2 SRP9
POP1 DDX3X KGD4 MRPS33 LSM10 LSM11 RPS27A RPS8 RPSA RPL29 SF3B1 SF3B2 CWC27 CWC22 LSM3 PAN2 TIA1 EIF4E RPL10A RPL10L BTBD1 SF3B4 SF3B5 RPL28 RPL24
RPL27 RPL26 RPL21 RPL23 RPL22 APOBEC3H APOBEC3D APOBEC3G APOBEC3F BTBD2 SF3B3 U2AF1 RAB43 RPS13 RPS12 RPS11 RPS10 RPS17 RPS16 RPS15 RPS14 RPS19 EEF2 LSM14A SRP9P1
NUCLEOLIN HBA2 RPL36A SNRPN SNRPB SNRPC SNRPA SNRPF SNRPG SNRPE RPS18 EIF4A3 DIS3L2 SF3A1 SF3A2 SF3A3 RPL39L FAU HNRNPA2B1 CNOT1 NOP10 PABPC1 PABPC4 CTNNBL1 ADAR
GPATCH1 MRPL3 MRPL9 PPIL3 RPL14 RPL15 RPL17 RPL10 RPL11 RPL13 RPL18 RPL19 MRPL36 SF1 PRPF8 MRPS26 RPS27 MRPS28 MRPL48 RPS24 MRPL49 RPS23 RPS20 RPS21 RPS28
RPS29 MRPS16 MRPS15 MRPS14 MRPL42 MRPL43 YTHDF2 RPS26 MRPS24 SNRNP200 SNRPB2 LIN28A PATL1 ARFGEF1 MRPL11 MRPL12 MRPL13 MRPL35 PRP4K MRPL18 MRPS21 RPL37A SNW1 UPF1 MRPS22
MAGOH MRPL39 HNRNPU RPL9 RPL6 RPL4 RPL5 RPL3 RACK1 DKC1 CACTIN HSPA1A JAKMIP1 PTGES3 SYF2 HSPA1B MRPS18A MRPS18B MRPS18C MTREX RPL8 DHX8 HNRNPK HNRNPM HNRNPC
HNRNPD SRRM2 SRRM1 HNRNPF NSUN4 CDC5L PNN SRP54 ISY1 XAB2 RBMXL1 PLRG1 DHX9 RPS25 EPRS1 TRIM5 MRPS9 MRPS6 LSM6 ERG UBA52 HNRNPAB HNRNPA3 TXNL4A MTG1
HNRNPA1 MTG2 TNRC6A TFIP11 TARBP2 RPS18P12 CRNKL1 MRPS17 NUP62 NAF1 DDX1 RPL12 DDX6 DDX5 RPL18A ILF3 ILF2 ACTN4 SYNCRIP SNRPD3 SNRPD2 SNRPD1 WDR12 MPHOSPH10 EDC4
DHX29 YBX1 RPL7 PRPF6 PPIE DCP2 PRPF3 TEFM RPS4Y1 TRIM21 DNAJC21 NSRP1 HNRNPR PRPF4 AGO1 HNRNPL RBM22 RPL7A AGO2 CNOT9 FBL FXR1 CAPRIN1 GRB7 SNRNP35
MRPL10 SSB NOP14 TIAL1 IVNS1ABP MKRN3 NANOS3 ZCRB1 NANOS2 SNU13 CARHSP1 SERP1 UTP20 MRPS35 PPIH POP7 NR0B1 RRBP1 EIF2AK4 NHP2 MRPS11 RRP9 MRPS12 ASZ1 PSMA6
ZMAT5 PIWIL1 ERI1 CNOT3 U2AF2 DDX25 MRPS7 SRA1 CNOT7 LSM4 PIWIL4 CLOCK PIWIL2 FXR2 MRPL52 CIRBP HENMT1 SMNDC1 API5 OGFOD1 MAEL GEMIN4 SMG6 PSMA4 RPP38
RPP30 PSMA1 CD2BP2 SNRNP25 TDRD9 TDRD1 TRIM71 TDRD6 TDRD5 PRPF18 TDRKH MRPL40 NUFIP1 EIF2S1 APOD PSMA2 NUFIP2 TAF9 PSMC2 NOP58 MRPL55 PSMC3 NOP56 RPP40 IGHMBP2
SNRNP48 PDCD7 PIH1D1 ZNHIT6 FBLL1 BMAL1 DDX4 PUM2 DHX15 DDX39B SLBP MRPL23 RBM25 METTL17 POLR2G MRPL14 RC3H1 SUGP1 NAA38 RPS10P5 MRPL24 WBP4 LGALS3 ZRSR2P1 UTP11
RBM28 PCBP2 RPL37AP8 PCBP3 PCBP1 MRPL21 RBMXL2 SREK1 LSM5 MRPS5 CALR RPS6KL1 RPS4Y2 RPL13AP3 U2AF1L4 TGS1 USP39 KRR1 RPL36AL RPS27L PRPF38B PRPF38A MRPL33 MRPL38 DCAF13
HNRNPUL1 RPS26P11 HNRNPLL TTF2 HNRNPCL1 POP4 RPL7L1 HNRNPA0 MRPS30 CPEB1 POLR2D PUF60 HEATR1 SCAF8 UHMK1 CPSF3 MRPS27 MRPS25 RPL39P5 MRPS23 MRPL44 PPP1R8 MRPL53 AKAP17A MRPS10
MRPL45 HNRNPA1L2 STAU1 MRPL46 LSM14B IMP3 PCBP4 RPL22L1 MRPL19 RBM17 C2orf15 MRPL50 MRPL4 MRPL2 MRPL17 MRPL16 PA2G4 IMP4 NSA2 MRPS34 MVP LSM1 LSM7 MRPL54 DAP3
EIF3K GTF3C1 EIF3I EIF3J MRPS2 EIF3H KHSRP EIF3CL FMR1 GAR1 MRPL15 EIF3C CASC3 GSK3B LUC7L2 PATL2 PAN3 CASP8 MRPL57 SND1 EEFSEC LUC7L3 G3BP1 PRMT3 PTBP2
DYRK1A EIF3G EIF3D SLIRP LUC7L PQBP1 CSNK1A1L REPIN1 TXNL4B RRP1B SECISBP2 NFATC2 LARP7 RUVBL2 WAC NOCT DYRK2 CANX XRN1 RHEB SNCA MRPL1 MRPL22 UTP23 MSI2
MSI1 WDR36 LARP6 FTSJ3 ZCCHC17 CSNK1E LRPPRC AGO4 METAP1 EIF3F EIF3E MRPS31 EIF3B EIF3A EIF3M YBX2 EIF3L DAZL POP5 TBL3 RRP1 UTP14A AGO3 MRPL47 RPL26L1
ALG11 SRSF2 FCF1 YBX3
